GO term: response to radiation
Species: Drosophila melanogaster
Database: Gene Ontology annotations
Description: Any process that results in a change in state or activity of a cell or an organism (in terms of movement, secretion, enzyme production, gene expression, etc.) as a result of an electromagnetic radiation stimulus. Electromagnetic radiation is a propagating wave in space with electric and magnetic components. These components oscillate at right angles to each other and to the direction of propagation.
Identifier: GO:0009314
Synonyms: response to electromagnetic radiation stimulus; response to radiation stimulus
Parent terms: is a response to abiotic stimulus
Child terms with annotated genes: response to light stimulus (143); response to ionizing radiation (31); cellular response to radiation (59)
Aspect: biological process
Evidence codes: IBA biological aspect of ancestor; IMP mutant phenotype; TAS traceable author statement

Genes annotated directly (4):
- mei-41 (meiotic 41): involved in, TAS PMID:11063934
- mus304 (mutagen-sensitive 304): involved in, TAS PMID:11063934
- p53 (p53): involved in, TAS PMID:11139272; IMP PMID:12672954
- PolH (DNA polymerase eta): involved in, IMP PMID:24553286; IBA

Further genes annotated to more specific terms (171):
rdgC, jet, Rh4, CG5181, ninaB, DCTN2-p50, ninaC, per, 14-3-3epsilon, tor, cry, laza, TotC, CG4476, CG13088, CarT, Galphas, Xpd, Tsp42Ej, stmA, Inx7, norpA, Camta, slgA, Stat92E,
Rh6, Plc21C, TotE, inaF-A, porin, Inx5, Rh5, rdgA, lok, TotF, Ggt-1, Trpgamma, phr6-4, Fic, Ekar, Drice, Clk, Gbeta76C, mus201, Sod3, Ggamma30A, inaF-C, eya, Inx6, Timp,
Cerk, nonA, dmt, ogre, M6, Ercc1, Pld, Rop, Ptth, hay, lap, tim, CG11426, RecQ5, skl, Wwox, PIP82, mir-ban, CG17059, cdm, TotB, Caf1-180, Cib2, ebi, phr,
pinta, PIP5K59B, Dark, stops, rpr, TotA, Tctp, mts, mir-11, Ilp8, DNAlig4, Dsor1, wts, CG3448, mnb, Syn, Calx, CG7148, betaTub60D, Pdf, ATP6AP2, fbl, zpg, trpl, Ttd14,
E2f1, Gycalpha99B, inaF-B, hpo, mh, cac, Inx2, Tfb5, Pis, rtp, Fkbp59, Gr28b, dco, Dop1R1, Ku80, Tfb1, Galphaq, Pp1-87B, inaC, Rh2, Sh, Vha100-1, mbm, Nmdar1, verm,
inaD, shakB, tefu, Inx3, TotZ, Chrac-14, Sec15, Ih, santa-maria, VGAT, ninaD, Mnn1, dlg1, hid, ninaE, Gprk1, PCNA, CG5958, Cam, osk, svp, Rh3, Dyrk2, Cds, mrn,
cu, Rab6, tay, Sema2a, Tfb4, nAChRalpha7, trp, Xpac, alph, Utx, inaE, bdl, sav, Debcl, b, Rh7, Cul4, rdgB, okr, TrpA1, gl
